Organism: Gallus gallus
Source: miEAA, GO Annotations indirect mature

microRNAs (1):
- gga-miR-221-3p

microRNA set: negative regulation of osteoblast differentiation (GO:0045668)
